SDK1
Homo sapiens, miEAA, miRTarBase mature

microRNAs (32):
- hsa-miR-4533
- hsa-miR-125a-3p
- hsa-miR-6780b-5p
- hsa-miR-615-3p
- hsa-miR-3179
- hsa-miR-6783-5p
- hsa-miR-128-2-5p
- hsa-miR-6784-5p
- hsa-miR-6758-5p
- hsa-miR-4725-3p
- hsa-miR-1253
- hsa-miR-6733-5p
- hsa-miR-6892-3p
- hsa-miR-3202
- hsa-miR-6877-5p
- hsa-miR-6891-5p
- hsa-miR-764
- hsa-miR-5196-5p
- hsa-miR-625-5p
- hsa-miR-1252-5p
- hsa-miR-3173-3p
- hsa-miR-6770-5p
- hsa-miR-4747-5p
- hsa-miR-4271
- hsa-miR-4716-3p
- hsa-miR-4476
- hsa-miR-128-1-5p
- hsa-miR-6794-5p
- hsa-miR-3153
- hsa-miR-3934-5p
- hsa-miR-6876-5p
- hsa-miR-6739-5p
